NCOA1 (nuclear receptor coactivator 1) (part 6 of 6)
Homo sapiens, GTRD 20.06

Method: at least one ChIP-seq meta-cluster of the factor in the promoter, -1000 to +100 bp from the transcription start site

Bound genes, continued:
MTPN, SLC2A10, LASP1, AL080317.1, SSR4, AP006621.1, NDUFAF6, FXR2, RNPC3-DT, C14orf119, EPHB1, UBE2O, FIRRM, CCZ1B, CERS1, MEGF11, KANK3, RTL9, NEK10, AC093382.1, CLP1, RPS6KA4, CCDC157, ENSG00000278040, MUC3A,
SPICE1, TRGV5, PARP14, H2BC26, HCP5, PRDX5, PLIN1, LGALS3, RPS3AP10, SEPTIN7, CNOT6L, PDZD8, MTHFD1, LINC01252, GAA, MGRN1, ATP7B, PRAF2, NAMPT, LRCH3, TRBV28, UBXN7, FBXL19, ALG1, NRIP1,
MTCO1P30, POM121, AL365361.1, CIT, PLEKHA7, LIMA1, ENSG00000275968, ENSG00000241738, CHRM1-AS1, SOS1, FTSJ3, PUSL1, CELF5, DRC9, TRIM4, CAB39L, SLBP, TMEM222, MAP7D1, ST8SIA1, DPEP1, RFFL, DNM1, HIPK1, NUP133,
PANX1, ENSG00000150526, BLMH, MTARC1, LOC347097, AC010735.2, HSH2D, ENSG00000215351, NTAQ1, LTB4R, TRIM66, DECR2, TELO2, AL161756.1, NUBP1, ENSG00000280129, AC012506.1, ENSG00000246560, INO80, RECQL, TMEM18, KMT5B, SRRM3, JAGN1, ORAI3,
RRP15, ENSG00000280042, DMAP1, PI4K2A, AC007881.3, KYAT3, BAK1, GTF3A, ZNF280D, PLXDC1, ENSG00000118990, ENSG00000234233, CDKN1A, SDK1, POLR3K, ENSG00000223841, GUSBP1, AC242426.3, ERMN, ENSG00000227671, PABIR1, AC084809.1, COMMD10, MIR4510, SGO2,
POLR3D, HMG20A, GNL1, TNRC6C-AS1, ENSG00000233836, SEZ6L, ETNK1, ATF7IP2, ENSG00000248778, EEF1AKMT3, OR51C4P, BOLA1, BRD7, TCEA1, SNORD43, ENSG00000120341, STX7, EIF4ENIF1, LINC01635, ABLIM2, ENSG00000223479, AP003498.1, AARSD1, PRELID3B, AC002310.2,
COL9A1, MAPKAP1, IZUMO3, SNRPA, VWA8-AS1, RNU6-175P, CIAO2B, NRAL, CFAP20, PACSIN1, SOCS1, ALOX12P2, UBE2N, TTC7A, TCAF1, B4GALT5, TPX2, ENSG00000232104, ENSG00000260641, CCZ1, RHOB, ARPC4, CTNND1, ENSG00000242308, DDX59,
FRMD8, ENSG00000183308, MDH2, ENSG00000227195, GAPDHS, BTN2A2, H2AC25, TOLLIP, DIP2C, RAB11FIP3, MIR4665, HSD3B1, ENSG00000273015, ENSG00000228323, SWT1, RPH3A, MAPK14, KCNIP1, ULK1, CYCS, METTL3, ICMT-DT, MGAM2, SARNP, ENSG00000205361,
PTPRD-DT, CRHR1, LGALS1, DNTTIP1, TMPPE, CALD1, NDUFB1P2, ERP44, VMA22, MELTF, PNMA2, ENSG00000279742, KNTC1, SMARCC1, DTNBP1, ZNF691, ENSG00000228956, MIR449C, ARID5A, BAG4, ALKBH3, MC3R, CD27-AS1, AC001226.1, SKAP1,
RTN4, LINC00836, CD300E, AF111167.1, CMTM4, WDR5, LINC03014, RN7SKP14, ENSG00000247699, ENSG00000275559, ZNRF1, MIR3912, BOD1L1, C9orf152, DNAAF8, SATB2, AC011257.1, AKR1B1, RNA5SP60, MCM5, ZSCAN26, NET1, MRPL20-AS1, NME1-NME2, THRB,
DAND5, NUCLEOLIN, TBXA2R, HCG9, ZNF726, AL645608.2, LOC105377134, ZNF335, PPIP5K2, ENSG00000266933, ENSG00000278929, PKN3, SCFD2, PFN3, BYSL, RN7SL375P, EHD2, NKAP, ENSG00000142539, KLHL29, MICALL1, ZNF570, FBXO46, CDK9, LOC100505942,
EIF3B, RNFT2, KSR2, MTERF3, NFE2L3, VWA8, TRIP12, ENSG00000004866, LOC124902964, SFXN4, ZNF749, PTMS, DMGDH, SACK1B, MYH7B, AC099753.1, CFAP144, ENSG00000240793, RUMY2, LINC02790, CELF3, ST6GALNAC2, ENSG00000274328, RNVU1-6, CDK5,
FAM161A, FERD3L, UBE2Z, ZSCAN31, C12orf57, LINC00682, CARHSP1-DT, SNORA13, ZDHHC8BP, RN7SL504P, ENSG00000271499, PPP1R3F, CBFA2T2, ENSG00000257820, LINC01932, ENSG00000156273, ADORA2A, GSTA4, ENSG00000224043, SBDSP1, CGRRF1, ENSG00000248925, SLC7A8, RNF43, LARGE2,
ST6GALNAC5, SLC5A1, MRFAP1L1, ENSG00000235214, AFF4, AC005759.1, EFNB1, RNVU1-4, ENSG00000227563, VPS13A, ENSG00000236876, UBA52, CCDC158, ENSG00000262681, ENSG00000242791, ADGRA3, MTCL1, COL6A3, ENSG00000245281, ENSG00000258017, NOP14, TMEM177, POLR2I, SLC25A46, AC092295.1,
KLF2, WBP4, TRBV30, AP5B1, PRXL2B, ZNF778, ENSG00000259035, SUSD1, ARL6, BORCS7, MT-ND6, ENSG00000275981, ENSG00000279174, HAT1, FMNL3, CYP27B1, NSD3, ZNF408, KDM4A, ENSG00000235286, ENSG00000216621, PLXNA2, SLC13A4, RNU6-148P, ZNF440,
APOLD1, LY6G5B, ENSG00000274346, RPS12P7, HSDL2, TNPO1, ZNF511, RASSF3, PRLR, TMEM253, CHSY1, CTAGE1, BAD, ENSG00000267140, YJU2, DNAJB5-DT, NBPF12, SLC9B2, AL132719.1, OGDH, SNHG25, LAMC1-AS1, MIR149, LOC124903931, AIMP1,
KICS2, RPL30, C8orf33, ZNF75D, GPRC5A, EFCAB13, SSH3, PARP3, AREL1, DCUN1D1, ENSG00000273704, ENSG00000267416, ENSG00000231441, IL12A-AS1, PREP, SMCR8, MYEOV, SLC9A6, ENSG00000255507, LMX1B, PLCD4, TSEN15, MACIR, AC092140.1, AL139412.1,
KIF5B, TSC22D1, KLHDC3, WARS2, STX1B, TRAV36DV7, DEK, ERCC4, TMEM156, MDC1, RASL11A, CDC16, KRT8P18, PTBP1, ENSG00000223559, CD163, PODXL, DNM2, ENSG00000217878, ENSG00000163156, R3HCC1, ENSG00000245904, PPP2CA, VPS37B, NR1H5P,
ZC3H4, SYNJ2, IGLJ4, ENSG00000249679, LOC124903257, ENSG00000224323, USP27X-DT, AC107884.2, DDI2, ENSG00000257545, TMX3, FAM240B, TATDN1, PTGER4, NAA35, ABHD18, ENSG00000279212, AL445309.1, EPPK1, CSE1L, COMMD1, AL360012.1, LINC01249, PLRG1, ENSG00000223519,
LRRC3-DT, ATG14, CDC42EP4, WRNIP1, GALNT7, SPOCK1, FAM47E, METAP1D, ZNF750, ANKRD62, SH3TC1, RNU6-826P, MIR8089, TMEM214, BAZ1A-AS1, MAPK9-DT, CDC123, ENSG00000228737, ZC3H6, ENSG00000228020, EPHA10, FAM174C, LINC02965, MUTYH, TMEM175,
ARFGEF3, ZBED11, ENSG00000259130, ZNF24, CYTH2, AC091180.5, PCOLCE, ENSG00000273004, MMP11, PPIE, PSMA5, RABL3, ZMAT5, LOC124907725, AP003119.3, CATSPER2P1, TUBA1C, CCL20, MZT1, ENSG00000271991, GPN1, ATP1B1, SDR42E1, SMCO1, HOOK3,
TP53TG1, RPS27A, ENPP3, RPS3A, MRPL22, LINC02971, GNAT2, ACSS1, TBP, SOS2, RPSAP52, ELL2, ZNF26, ARF3, CCDC144NL, AL139099.4, IQANK1, CPAMD8, WNT3, KIAA0040, AC090360.1, ITPRIP, FAM149B1, ATP2C2, LOC127814295,
RAB28, CSNK1G1, RNA5SP294, H2BC18, BMP6, LINC00957, GNG7, AC005538.1, ZNF555, RNVU1-22, CDH26, ALAS1, AL023806.2, SPC24, RPS14P1, SLC30A6, LRIG3, ELN-AS1, ZNF267, LINC01825, ENSG00000279539, EML1, PJVK, COPS6, HBG2,
ATXN7L3B, CHAC1, PDE11A-AS1, CBR4, ENSG00000232050, KIF2A, SLC29A4, CALML4, MIR550B1, TTYH2, MED23, ACVR2A, COQ7-DT, AL080313.1, SOWAHB, MDH1, INHBA, DDX59-AS1, MRPS24, RNA5SP183, TLE1-DT, MAPK9, NOL10, MIR638, LOXL2,
ST3GAL1, ANLN, CKS2, AL451069.2, MGAT3, MARF1, NEK9, MARCHF7, KDM5B, DAG1, USP4, ENSG00000283142, DDHD1, AC090044.1, NTHL1, RPL22P19, AC009309.1, RNF139, TBCD, ARID2, TMEM170A, FGF13, BBLN, PAIP2, SPINT1,
EWSR1, ENSG00000279965, PDCD4, TMEM158, PALD1, TICAM1, FARP1, SNF8, PFN2, DDX54, GTPBP8, HNRNPA1, RPL32P27, TMC6, TIMP3, AL353803.4, COQ2, TTC1, ENSG00000283155, ENSG00000233236, AC005614.1, MIER1, BCAR3, PXN-AS1, AKAP8,
RASA2, LINC01564, IRF2-DT, ZNF793, AHI1-DT, TMEM74, PIK3R3, SPRING1, SH3BGR, C2orf68, NFYC, CNP, ACSF3, LOC124904631, SPHK1, MLYCD, INO80E, FAAP20, ENSG00000231795, ENSG00000254692, DIAPH3, MIR4453HG, PGAM5, DTX1, MIR6790,
TASOR2, HSD17B4, DHRS4-AS1, RPL27, REEP2, ENSG00000242136, ZNF433, SIL1, TAPT1-AS1, SPMAP1, ADAM10, CAMKK2, TMEM126A, COQ6, CIDECP1, ZC2HC1A, RPAP3, ZNF738, ENSG00000228624, SH2B2, CENPP, UBAC2, FEN1, KDM2B, CLDN7,
SLCO4A1, ROR2, KDM3B, H4C16, RPS2P46, ENSG00000259155, RHBDD1, NLRP13, PXMP2, FASTKD2, CYP46A1, CAMK2D, ENSG00000230295, ZNF710, PFDN6, PPOX, CCL24, ENSG00000273179, CCR5AS, ENSG00000228265, ATR, AL359711.2, JSRP1, PAMR1, PBX1-AS1,
AL137220.1, PPP1R42, TTI1, ADGRF3, TRIM67-AS1, MCM9, AL136985.2, ZNF449, CFAP68, SNORA19, SETD1B, ENSG00000243193, AK2, VPS11, ZNF83, SESN1, KATNBL1, SH3BP2, CD24, HOXA1, PPP4C, EPHA4, MBD5, HTT, SMAD3,
CARD14, AC027682.6, TM2D3, RNU4-20P, MGA, MANBAL, NOTCH4, MIR3613, DCUN1D3, PITRM1, SNHG5, FSTL1, ENSG00000253320, UHRF2, RSPH3, ENSG00000277142, RABAC1, CCDC83, AC008875.1, LRRTM1, GIGYF2, TIGD2, PSMD6, ATL3, MIR3166,
SLC29A1, SKA1, MEIS2, ARC, PWAR6, SPOCD1, BLTP1, DUS4L, AC010997.2, UBE2J1, UBE2V2, PHKG1, CDYL-AS1, LIPT2-AS1, INPP5A, ENSG00000249540, AC093484.4, AL162258.2, ENSG00000241975, KDM5A, RUNX2, ENSG00000213513, ZNF621, RNU6-970P, C2CD4D,
CELA2B, IL17RE, DPY19L3-DT, NIPAL3, RN7SKP15, LINC01159, TMTC3, RNU7-27P, NPSR1, PRPSAP1, RPS25, P3H2, RNASEK, AP3M1, LOC100996660, EPB41L4B, VAPB, TAF6, SEPTIN2, ENSG00000256028, ZNF558, FOXN3-AS1, ENSG00000277583, CCT6A, CCNP,
C11orf21, RPL22, ENSG00000260239, CLINT1, ATL1, LINC00189, LINC02363, BAX, HMGB3P10, SAE1, CRLF3, AZIN1, PEBP1, ENTR1, FN1, ENSG00000250603, NCKAP1, SLC33A1, ENSG00000270332, SREK1IP1P2, MSL2, RPL10, LOC101927798, AL021578.1, RIMOC1,
EPHB4, STK11, FAM227A, VPS37D, PPIG, ATG16L1, POLM, ENSG00000282827, PBOV1, LSM7, CGREF1, MPRIP, RN7SL346P, ENSG00000278077, AC027348.1, TNS1, SAAL1, PPP1R12A, TSPYL6, AMZ1, TSPAN3, FZD5, AGA-DT, RPS29, CACHD1,
LINC01260, ENSG00000227946, NLK, TOP3A, SLC22A31, SFXN3, ENSG00000199691, SNORD118, VTRNA1-3, LMTK3, ZNF320, MIR4282, AL365205.3, HERC2P2, NUAK2, ENSG00000233246, IL17D, TM2D2, MIR375, ACP5, RAP1A, STARD13, AFF1, ENSG00000223528, TRAF3,
BECN1, ENSG00000271018, ZNF155, PHTF2, POLR2D, ENSG00000273571, PPP2R5C, GMPR, SMU1, LRRC59, ARHGAP9, TENT2, ZNF286B, FAM204A, AL355303.1, LYPLAL1-DT, CCND1, TMEM140, TRIM33, MOGAT2, RN7SKP168, ABHD16A, AFG2A, HMOX2, MUSTN1,
RAB2B, AL160313.1, FAM174A, BDP1, PYGL, USP36, GTF2A1-AS1, PASK, WDR47, MIR6811, TMEM266, ATXN7, AFTPH, WASF2, PPM1N, GMPPA, RAB11B-AS1, EEF1A1P23, ZBTB7B, ENSG00000256206, SIRT5, AC015819.2, LRRC8C, LINC02621, SZRD1,
ENSG00000263809, ENTPD5, TMEM171, FGFRL1, STARD7, SAXO5, ASAP2, POU2AF1, LYZL6, ENSG00000262660, CRK, SNORD27, SIPA1L1, HM13-IT1, AC083880.1, AC012557.2, NPRL2, IRF1, AMIGO3, AC083862.2, IRF2, TYK2, SNORD114-24, AL356310.1, ADAMTS9,
ROGDI, LOC105379230, SYNGR3, SHCBP1, INTS8, FHAD1, MFF-DT, CPOX, AC080013.5, ENSG00000227845, PXT1, ARSJ, ANXA11, LRP6, MEIG1, TMEM63B, CCDC150, ERG, ZCCHC14, MBD3L1, RAD51D, ASB13, GSK3A, ZNF683, LUC7L3,
ENSG00000248693, ENSG00000269961, KLF16, COX6A1, FERMT2, ENSG00000243491, LPO, MCMBP, AC003991.1, TAF15, ELP6, ENSG00000275130, MIR4326, CDX4, SPG11, MYL6, HELB, HSD11B2, GSK3B, ENSG00000233270, JARID2, RNU5A-8P, ENSG00000248503, RPUSD1, OR51P1P,
TYSND1, ENSG00000259753, MAP2K6, ENSG00000277752, RNF216, AC023669.1, DNAI1, FBXO11, TEX261, LOC100421658, ATF2, AP003680.1, FAP, CDK13, EFCAB6, CASP2, FCER1A, THOC1, HNRNPDL, ZCWPW1, AP002358.1, WDR11-DT, SMC1B, SLC24A1, LINC00200,
SMYD5, SYNGR4, CENPI, ETS2, SC5D, PTPDC1, SDC1, UBE2H, PI4KA, C3orf38, PPM1K-DT, SYT3, CTDSPL, MIR3161, RAB11FIP1, ENSG00000214199, AC098614.1, LINC02846, ENSG00000258051, AC079801.1, AL592431.2, LINC01426, RNF128, RCOR1, ZNF418,
GPATCH2L, ARSG, ENSG00000274605, GPRC5C, STT3A-AS1, RNASEH2A, HERPUD1, ACOT4, RNU6-1066P, TATDN3, HMGCS2, TDG, SWI5, CT62, RALGAPB, DENND1A, MIMS2, BOP1, TSSC4, ZNF879, TRIP4, ENSG00000258930, SNUPN, ENSG00000213594, RNA5SP85,
ALG10, PNPT1, EMP2, SNORD25, TEX38, MIR3650, AC015849.2, SQLE-DT, ENSG00000259318, SLC26A4, H1-4, ERGIC3, AL121987.1, AL137027.1, AC018521.2, STOML2, MRPL57P3, ZCCHC7, RAB11AP2, HOMER2, MTATP6P25, ENSG00000235083, IZUMO4, PWWP2A, AC108868.2,
AL645941.1, PMS2P4, ANKRD29, WNT9A, PZP, DRD1, SNX10, IL5, VPS16, FCHO2, G6PD, SRRM1, NCOR2, DNM1L, LOC124902827, SPTAN1, IFT52, GADD45GIP1, FBXO31, PLEKHM1, ARHGAP45, TAFA3, MED30, ZMYM3, CPN1,
LINC02331, NHSL3, COL27A1, PROSER3, CLIP3, AC134312.4, TSPAN10, ENSG00000279173, TMCO4, ENSG00000276718, METTL1, SIX2, STAM-DT, WASHC2C, MIR744, AL132712.1, SART3, MAP2K3, MIR2278, MSH5, ENSG00000228054, TMEM125, HCG25, RBMX2, ENSG00000248275,
FAH, C10orf88, NCSTN, IFFO2, AL162390.1, AC123595.2, SENP5, DIABLO, C17orf75, CNGB1, PAX8-AS1, TP53RK, AL136301.1, AL137802.2, GORASP1, ENSG00000256448, LINC02950, VPS39, AMZ2P2, THAP11, WHRN, MBNL2, HIVEP1, CFAP418, MTCO3P30,
CLK4, AL031710.2, ENSG00000253568, PAX7, TM7SF2, APPL2, ENSG00000178636, MFGE8, GSTZ1, THOC3, MRPS31P5, CYP4F3, AL160291.1, C1R, SLC25A29, SH2B3, TRAJ23, BAIAP2L1, UXT, LOC102723324, FBXW8, LINC00448, NT5C2, UEVLD, PTDSS1,
ENSG00000274259, DGCR8, PLOD1, ENSG00000274245, PAFAH2, GRHL2, HRAS, DHX40, NSD1, LINC00106, CLN8-AS1, RASIP1, SLC1A5, RN7SL687P, PTAR1, SLC25A14, CTLA4, LYLDT1, ZHX1-C8orf76, COXFA4L3, ENSG00000246263, IQGAP1, RDH12, RPL32P3, MAN1A2,
SOCS7, MIR4648, NUDT16, ENSG00000260219, NFATC2IP, TMEM186, RUSF1-DT, ENSG00000242634, MIR4449, DCLRE1C, MPO, LRRC9, ENSG00000259545, DNAJC2, IL1R1, OAS1, RN7SL698P, ENSG00000228293, AC093423.2, THAP10, CD226, STUB1-DT, NSF, SUGT1-DT, TMEM105,
C19orf81, ALG13, ZNF561, AC103952.1, HNF4G, ENSG00000259669, GTF2E1, ENSG00000242073, PUS10, RNY4P28, PUF60, AL359232.1, AC135178.4, ADSS2, SNORD97, AC004449.1, AL136131.3, RPL23, RPUSD2, FAM216A, THOC5, C3orf49, ADRA2C, LOC105372295, DESI2,
NDUFA8, ELOF1, UQCC4, LINC02352, WFDC2, KRTAP6-3, DDX11L10, FNDC11, TRIM37, CRYBG2, ZNF66, CCNT1, IRAK1, HSPA1A, ENSG00000150076, AL135902.2, HMGN4, PACC1, B4GAT1, ROSSALIND, ANAPC2, TAF4, PLXNB2, DNAAF11, ACVR1C,
TMED7-TICAM2, PDCL, NFE2L2, KRR1, COCH, SAMMSON, CCDC191, SLC39A11, HK2, CEP192, TPST2, SLC30A6-DT, NUP37, MTCP1, AC005746.2, MEX3A, SPATA2L, ZNF646, SUZ12, LOC124900312, FAAP24, ENSG00000270982, ACADL, PPP1R9A, TRMT10B,
C3orf70, JMJD4, GP2, PIP4P2, ZNF8-ERVK3-1, PELI3, AC087362.1, CD84, ENSG00000273596, MDS2, MYOM1, LAMA3, MZT2A, CCDC61, RRM2B, ENSG00000226239, SMAD1, FAM131C, ENSG00000233139, AC078795.1, ARFGAP3, UBE2W, ENSG00000261553, FOXD1, HEPACAM2,
ENSG00000230866, ATAD3B, EID1, LOC124904701, ZNF223, SEC14L1, ZFAND2B, NDUFA10, RECQL4, MOSMO, RASAL2, ATRAID, HELZ2, SCAANT1, GLUD1P2, MAGED2, SFXN2, TIMM50, ENSG00000267533, SACS, LRRC46, MPV17L2, IER3, AL390066.1, ENSG00000259053,
KLC2, MCM6, ERMAP, ENSG00000239517, ENSG00000235237, AL157786.1, STAU1, PRR14L, LINC01654, RALGAPA1, CERS6, PRKD1, AL358472.3, WASHC3, DIO3OS, NUP214, CEP112, MYCBPAP, ZNF142, DNMT3A, RPS6KC1, KIF1B, RBM18, SBF2-AS1, TLR5,
ENSG00000260101, NCBP2, PLAT, ANKFY1, CDK16, NR0B2, HDAC5, ENSG00000249047, MAST2, SMIM9, PAK2, FNTA, HAX1, SMC2, CSKMT, ZNF548, MAP1A, ENSG00000278448, RELN, ENSG00000271414, ENSG00000229792, ELAPOR1, SUFU, BACH2, ZNF672,
RPS13, ENSG00000249898, SMDT1, ENSG00000270149, KCNIP2, ERF, AC021016.3, ENSG00000272205, LUZP1, NOL12, IMMT, SMG1, GOLGB1, ENSG00000133961, ENSG00000278997, RNU6-859P, PCNT, C7orf57, TNPO3, SNORD93, HFM1, KLHDC7A, GPRC5B, ZNF638, PKP1,
AP000894.4, ENSG00000283511, AC082651.4, ENSG00000239539, SNORA16B, NT5DC3, MED1, DNAI7, ELOA, KCNN3, PTGER3, ZNF81, EPHA1, FLYWCH2, RPL3P4, AL136982.7, ZMPSTE24, AC026787.1, ENSG00000260892, HNRNPR, ENSG00000260927, AL137246.2, ZNF611, ODC1, BMAL2,
ANKZF1, ZFPM1, DNAJC3-DT, RFX3, GMEB1, RTKN2, MED6, CA1, PDRG1, PPM1L, CLIC2, AC016382.1, ANKRD20A18P, CXorf38, ATP11B, SAMD15, ENSG00000253553, BCL2L1, ENSG00000212127, MXD1, ZC3H14, FBXO41, CPLANE1, METTL8, BASP1,
BOK, CCDC40, GHRHR, TSPAN31, TOMM70, AC022613.2, DAAM1, HVCN1, ABHD14A, SPEG, LMF1-AS1, FBXW7, ENSG00000283402, ENSG00000266959, ACACA, IFT74, TRIM41, WASHC2FP, ALMS1, HACD1, GLTP, LOC105374943, POLR3F, PLBD1, NCBP3,
MORC2, SCD, A1CF, ENSG00000235280, PALS2, AL109741.3, WAC, MESTIT1, ERC2, FAM86EP, RPL13AP27, AC069213.1, GSTP1, ARF6, XYLB, IK, OR8K1, CYB561D1, MSC-AS1, EXD3, ENSG00000257327, ENSG00000233576, LOC100419356, AL133551.1, ZAP70,
TBX10, GFUS, LINC01981, ENSG00000234393, ALDOA, MOXD1, FKBP7, SUPT6H, SCAND3-AS1, FSIP2, SORCS2, EHD1, ENSG00000236519, ENSG00000258474, RELT, FLII, MTBP, ZNF428, ENSG00000232497, LINC01750, SLC33A2, TOR1AIP1, LIFR-AS1, LINC00620, CRISPLD2,
IFT81, EPGN, ENSG00000174403, IQCK, EXD1, PAFAH1B3, POC1A, MAN2B2, ZNF606-AS1, EIF1, SPRY1, SMIM19, OTUD6B, ISOC2, COX18, LSM2, COLQ, AKIRIN2, CFAP45, GPANK1, ENSG00000251292, LINC02631, FAM120B, MIR4259, EBLN3P,
MAP3K4, AC010997.3, PI4K2B, METTL5, ENSG00000204685, EIF2B2, LHX9, AC009133.2, AC009126.1, RN7SKP262, PIK3R5-DT, AMDHD2, AC091212.1, KCNV1, LOLI1, HMGN2P22, EFCAB12, F7, ENSG00000230658, PMVK, ENSG00000267261, GFOD1, SIKE1, DRC3, LRGUK,
ENSG00000255234, CXorf58, TMEM35B, C12orf76, ENSG00000272431, HTRA2, MUCL3, SEC22B, PODXL2, PPCDC, SPRYD3, FRMD4A, UBXN6, ENSG00000236777, MKKS, ECI2, MRPL30, LINC01350, FZD6, ENSG00000278334, MIR6818, ESF1, TPM1, EPCAM, ZNF567,
UPF3B, CARS1P2, LINC02855, ADAM5, THEM4, DCAKD, DXO, BCL9, TNFAIP2, ENSG00000167807, MOCS2, AL162408.1, GPHRA, LINC01550, REXO2, ENSG00000226693, MRPL12, ENSG00000224579, SLC26A3, CTU2, ENSG00000256632, CCDC138, SUMO2, HSPBAP1, XAB2,
RFX2-AS1, MST1, ABCA9, PLA2G2A, LRRC24, ENSG00000271200, RPL36AL, TATDN2, WEE1, ZFAND4, PRPSAP2, LINC01767, AC084866.2, COMMD9, ZSCAN30, TGM1, PXYLP1, ENSG00000238279, FAT1, ELF3, FBXO3, IDUA, RNVU1-2A, STARD10, MORC3,
MRM3, REXO4, ENSG00000278922, DYM, HEXA, AC116337.3, UBTF, ENSG00000227406, AC103796.1, ENSG00000260173, CREB3L3, PELI1, OTUB2, ENSG00000225442, AC010198.1, MRPS17, GAPDHP47, FMO3, AL033504.1, PAPOLA, AL450327.1, RETNLB, UNC13A, SLIT3, LINC01872,
MSH5-SAPCD1, ENSG00000260328, RPL7P61, KCNIP3, LRFN4, LOC124906892, GATAD2A, LRRTM3, ENSG00000277913, AC093503.2, CARMIL3, DENND3-AS1, SNORA17A, IQUB, GPR176-DT, PPP1R15B, ENSG00000279840, HELQ, ELAPOR2, AP1S2, VIRMA, CCDC134, COX6B1, MT-TC, AL355596.1,
ZNF568, SRRM2, PRPF38A, RNU5F-1, YLPM1, ADRA1A, CAPNS1, CHCHD2P1, AL133372.2, SIX4, IDH2, EXOC8, SLC35A1, COX5B, SLC67A2, RTN4IP1, BEAN1, CFAP20DC, MIR3913-1, ENSG00000239569, DTL, OFD1, ATF5, AC068987.2, ENSG00000230124,
ATP13A3, DENND6B, COL8A1, ENSG00000258900, TARS2, WDFY4, PGPEP1, UBQLN2, MOCS2-DT, KHSRP, NOTCH3, FANCE, ENSG00000237170, HHEX, SHMT1, AC134043.2, CCDC77, MRPS22, HTR3E, TJP1, LINC02226, ZNF485, MOV10, SNHG29, CP,
ERI1, WHR1, KPNA4, ZNF791, LINC02281, LETM1, INPP4A, IGLVV-66, ITFG2, TRAPPC14, POLR3C, TMCC1-DT, RBM22, RPL7AP36, NR1D2, NSL1, OSBPL6, AC016907.2, MRRF, GTF2H1, COPE, MARVELD1, CALR3, DYNLL1, RAB27A,
RAF1, SLC46A1, UMODL1, SUGT1P2, CSE1L-DT, TBC1D10A, MIR7849, ZMYND8, ING2, KCNA2, HERC1, ENSG00000245750, TMED10, MRPL14, ASB2, MAGOH-DT, PRPF39-DT, DNAH7, LOC100506444, GCNT1, PHLPP1, MAGOH, ENSG00000261427, TNFRSF1A, RPS8,
MARVELD2, AL445649.1, MLKL, CDC42EP5, MIR567, SMARCB1, KIF16B, NKPD1, FLOT2, HMGXB4, AC019131.1, ATOSB, SMIM15, ZNRD2, PXMP4, LPGAT1-AS1, ENSG00000278952, HIP1R, FLJ38576, C6orf52, HNRNPK, EPC1-AS1, SLC9A4, GPR158, FRMD6-AS1,
AASDHPPT, ENSG00000254363, COQ8A, YRDC, FAM133B, MIR132, SNORA26, TIMM9, PISD, MRPL1, ANGEL2, XPO4, PIGV, GBA1, IDE, NDUFC1, GRHL2-DT, ACTR5, KTN1-AS1, POU2F1, SSBP3, PRKAB1, ENSG00000196266, LRRC49, POLR2H,
AC109471.1, LEMD2, SART1, CPT1A, TNFAIP3, AC108863.2, OVOL1, PRF1, MICAL2, MTND2P33, RNU6-9, BPHL, MIR1225, EIF4EBP3, TSR1, ENSG00000249017, MIR2052HG, METTL13, PDE7B-AS1, AC026462.2, KBTBD3, MTMR10, HDAC4, RPL35, SLC25A20,
EXOC6B, ENSG00000219993, DDHD2, PNPLA4, TBC1D8B, FAM217B, CENATAC, MMP17, ZNF397, DCAF16, RAD51AP2, LHFPL2, AC092868.2, CCER2, PPP2R1B, ENSG00000228040, STN1, SQSTM1, ZNF79, MTRES1, IQCH-AS1, ZNF77, MIR7160, ENSG00000141979, CRLF1,
AKIP1, CCNK, CAPN9, ENSG00000234337, RPS15AP36, RPL12P25, ZNF227, TMPO, AP001107.5, ZNF599, TNS3, SLC12A5, AL157400.5, NPC1, PCBD2, TMEM9, IDH1, ENSG00000240036, SVIL-AS1, NEDD1, AC084082.1, LINC02525, CAT, HISLA, CLEC16A,
IGHV3-35, AKAP7, NAPG, AL449266.1, AC004825.2, HOOK1, AL138831.1, KASH5, PSMD7-DT, CPPED1, PCDHA8, SHISA5, NTMT2, ZNF160, ENSG00000259589, STOM, ENSG00000234862, CDH15, ANKRD6, RGS4, AC027279.2, PROSER1, IRX3, ENSG00000279983, IL2RB,
MSLNL, PKD1L2, LOC105370169, EFHD1, PIBF1, RPS23P1, CNTNAP2, RAB30, QKI, CD300LG, MECOM, ENSG00000267552, FLRT2, UBE4A, ENSG00000253669, CCDC9B, RN7SL688P, PIGO, GSG1L, ZFYVE19, AP1B1, SLC6A9, DDX19A, LIN54, ZNF112,
CYB561D2, ENSG00000251151, LOC101927690, ATP2A1, AGAP1, MAPK4, ADAM17, AVPR1A, RYR3, RNASEK-C17orf49, KIF22, NUDCD1, RNA5SP295, DCTN5, ENSG00000260742, AC020765.2, ENSG00000233318, COPS2, UBE2M, SEC61A1, RBM7, RPS3AP18, ANKRD18B, CRAT, ENSG00000264488,
TDRKH, CRTC1, ZGRF1, INTS5, AL391001.1, MPIG6B, ADCK2, VANGL1, AC103691.2, ENSG00000277013, LRRC43, ENSG00000279591, ENSG00000219797, DHX38, ATOH8, AC131235.3, CDK8, ARAP1, TECPR2, LINC01465, AC053503.5, TMEM59, ENSG00000228791, SDCBP, EBF4,
AL358472.4, SRRD, UQCR10, ENSG00000225979, ACTN4, ADAMTS12, ENSG00000250914, ENSG00000216425, PEX3, GSTM2, SNRNP70, LACTB2, PGAM3P, BTN2A1, RPL21P58, JTB, ZNF148, SNHG17, ENSG00000255679, AC009133.4, KIAA1958, AC087664.1, AC096631.1, MSTO1, DNTTIP2,
NHLRC4, STRADB, GALNT16, ENSG00000225427, ATAD3A, NLE1, RPS24, TNS4, PHKA2, TRAF3IP2-AS1, ENSG00000245322, EIF4EBP2, PHF12, RMI2, SLC16A10, LINC02863, LRIG2-DT, FBH1, DHDH, MTA1, VPS29, CCDC174, G2E3, AC243829.1, ENOPH1,
CHIT1, CTBP2, ENSG00000230385, NDUFAF3, C11orf52, ENSG00000212978, RNU6-448P, MPND, PARP1, ZNF407-AS1, ENSG00000274874, OTUD6B-AS1, RNU6-1000P, AGBL3, MIR25, NDUFB11, COMMD5, SLC66A2, AC000403.1, GPT2, ENSG00000278778, FUCA2, USP3, ZNF746, MNAT1,
AC005921.2, ENSG00000227110, POLE3, AQP8, PDCD10, HABP4, MYL6B-AS1, FGFR4, ZNF563, AC019257.2, JPT2, DNPEP, MAN1B1, LINC01664, C5, FRMPD1, ZNF326, NIBAN2, RNY3, ARHGDIG, WDR91, GATA6, SOX8, ENSG00000275359, MINPP1,
OR4H12P, ENSG00000224490, GNA13, MICOS10-DT, PGD, AGGF1, ZBTB48, UTP25, MOB3A, HLCS, TMEM80, HSPA1B, AGXT, CAMTA1, PSMB8-AS1, UBE2QL1, LINC01929, MICALL2, ENSG00000260669, NEDD4L, RNA5SP283, ADARB2-AS1, ENSG00000279744, NAV3, ENSG00000215096,
PPFIBP2, RFK, MINK1, SVIP, ADAP2, DEPDC7, ENSG00000247735, LINC01485, ENSG00000262304, ZNF577, AL022315.1, SIRT3, CENPO, LINC02324, RBM15-AS1, PITPNC1, AP002518.2, ABHD11, ENSG00000264193, SLC38A6, NPL, AL590787.1, ENSG00000267375, ZNF790, TDRD1,
HSPA5-DT, WASL, LOC124904535, ENSG00000269755, AC017083.1, CHST8, ENSG00000215146, TLR3, NEMP1, AC112907.1, GNG12-AS1, OPRL1, ENSG00000186493, METTL2A, KRTAP21-3, ENSG00000277830, AC090679.2, ALYREF, ENSG00000240050, TMEM30A-DT, CTSK, ABAT, ENSG00000270552, ARHGAP26, TMEM167A,
CUL5, CHN2, LINC00208, UCN, AL157392.5, ENSG00000279265, CXCL12, EHMT1, RNF41, AC134312.6, PERP, HMGB2, ACLY, INTS9, NEURL4, AMPD3, COX19, AP002478.2, NVL, TRIM6, SLC5A3, CEMP1, ENSG00000261606, PACS2, LINC01770,
ENSG00000224032, GPC5, PRSS30P, KIF11, RNVU1-15, ZSCAN16, PCDHGA7, MAML2, PRRX1, PRRT3-AS1, LINC02070, ENSG00000237704, FADS3, ENSG00000245768, SELENOS, RGP1, RN7SL251P, KCP, SMKR1, MBIP, SPOCK2, IKZF5, DNAJC19, OTULIN-DT, GLIPR1L2,
RLIG1, ENSG00000105889, ENSG00000258924, KLF6, SNRPF, GLRA3, ENSG00000267036, AC138207.4, AC002310.4, PLEKHG4, RASL11B, AC104793.1, ENSG00000259827, NAA40, MIR4519, LPXN, LRRC8D, TBC1D3P1-DHX40P1, CAAP1, SLC17A5, NSUN6, ZBTB39, LINC02418, AC108488.2, CNOT3,
ACOXL, ENSG00000275406, PHYH, ITGB1-DT, OR51A8P, AC055764.2, MIR301A, CLSTN1, EP300, COMMD2, CIBAR1-DT, PRMT9, LRPAP1, SYNE2, OR52T1P, AL158825.2, TGFBRAP1, PLVAP, NUDT16-DT, PRSS35, MYH9-DT, INSYN2A, TMEM40, SLC60A2, GYPE,
BMAL1, EPS15L1, AC106900.1, PPIA, AK9, PFDN4, ILRUN-AS1, SLX9, CDC73, EEFSEC, ENSG00000272692, CILK1, LINC01886, LOC101927413, GVQW3, LINC02023, MTRR, HTRA4, WDR3, AOX2P, CTTN, ACNATP, ZWILCH, FRMD1, BTN3A3,
ENSG00000264772, TTC33, CDC34, AC068473.5, BAZ1B, ZNF768, COL16A1, VWC2L, GYPA, SCP2, CDK5RAP1, RPS28, AC004817.3, FUBP1, RBM24, MTO1, ENSG00000271157, ANO8, AMFR, COL4A3, PLXNA1, ENSG00000271621, SLC39A13, ENSG00000280247, PSMD14,
ACP1, RHBDF2, ACE2, ERCC6L2-AS1, RPL7AP47, MTERF4, RPL23AP5, MMUT, CBX8, CPSF6, EZR, TARS1, COA3, MAP3K6, SPR, UBA6-DT, TSLIG3C, GAS6, LIN28B, NFIA-AS1, LINC01132, LOC124900275, AL356421.2, CLK2, RBBP9,
CDC42BPB, SNORD59A, ENSG00000272172, AC243585.1, TAS2R41, SLC36A1, GNAI3, CYP4V2, ENSG00000258465, BROX, SLC29A3, CPD, SLF2, RPS7P4, ALDH3A2, DCXR-DT, TIPARP, BEND6, DCTN3, KCND3, SNORA78, AL121894.2, GALE, COA8, MIR4661,
LNCATV, ONECUT1, RPL10P15, KLRK1-AS1, ZNF554, PLSCR4, AL591222.1, NHLRC3, PPME1, AL137009.1, MYHAS, VN1R35P, SYK, ABHD14A-ACY1, ENSG00000230365, DMRTA2, RFXAP, ENSG00000226212, SRGAP1, RYR2, HOXC5, RPL34-DT, GPRC5D, WARS1, CTDSPL2,
MOAP1, ENSG00000256591, INTS14, RYR1, HPN, DPP9, AL121759.1, ENSG00000249026, EML2-AS1, CBX3P2, AC099524.1, NFIL3, ENSG00000261002, PSMB7, NCAPG, ENSG00000252690, EMC6, ZNF595, LCMT1, SUGCT, CYP20A1, FEZF1, ENSG00000257512, CENPM, ABTB2,
MTRF1, RALGPS2, DCTPP1, ENSG00000228860, SPHK2, SOCS5, GABARAP, FAM3A, XPO1, PKM, LIMK2, NRXN1, PMEPA1, ENSG00000242162, FBXO22, SELENOO, PAXIP1-DT, ENSG00000283590, CD82, CCDC102B, ZNF287, CIMIP5, AC015726.2, RNF32-DT, TOR4A,
DUSP23, SPART, OR51A6P, ENSG00000221042, TRIB3, NRG1-IT1, CCNA1, HIPK1-AS1, RFX8, RRAS2, PIK3R4, DDB2, ZDHHC8, MYC, SLC35D1, CCDC13, ASF1B, SKIDA1, ATP6V1C1, MRPL53, CFAP206, TNFRSF19, CHEK1, CHPT1, SNX16,
ENSG00000233483, NAIF1, SHOC2, WIZ, AL133396.2, MGST1, LOC105370941, ARHGAP10, VGF, TKFC, FMNL2, ZDHHC12, RPL13A, LOC124904151, KHDC1-AS1, ENSG00000230185, ARL3, CDADC1, MACROH2A2, MED4, CDC20B, ENSG00000228043, AXIN2, NSUN4, MUC5B,
ASPHD2, MYNN, FBXO42, Z82214.1, AC003992.1, DUOX1, TMEM181, ZG16B, RNU6ATAC39P, RNU6-563P, ERVV-2, TPCN1, RPGR, USP8, HSPD1, NIF3L1, MROH8, CCNL2, YWHAH, THOP1, XRCC4, BLM, CEACAM7, CAMSAP3, PTMA,
TRGV5P, RNU6-753P, MBLAC2, ANKHD1-DT, ENSG00000279253, EXOSC6, SAP30BP, LOC101927822, AL162171.1, ZNF561-AS1, GAN, ENSG00000260342, LINC02433, AC009097.3, UNC13B, GARRE1, RPL26P13, AL161782.1, GPA33, NDUFAF8, PIM1, DNAJC6, JMJD6, MPZL2, ENSG00000241358,
FAAH2, BCL2L10, IQCC, PDCD2, MIR181B2, SIGLEC15, THAP1, NME2, TMEM71, ADCK5, RN7SKP190, ZNF483, INTS1, ENSG00000201533, TBX3, AC009163.7, SIX5, BCOR, LMNTD2, ARHGAP21, AC091133.3, FKBPL, TSNARE1, SYP, ENSG00000244649,
PGBD2, ATP6V1B2, EIF2S2, RNU6-118P, AL161772.1, ENSG00000250455, ZNF284, LOC153910, RFX2, TSPYL1, CDC40, FOXJ3, CASC18, CDV3, BCAR1, RAB4B, PDGFA, RPS2P11, ENSG00000251569, EIF4E, DTHD1, CCBE1, DNAJC1, WDR75, SIGIRR,
RPL26L1-AS1, ASAP1, EXOC4, NBAS, AC009148.1, ENO3, MIR592, ITGA3, PLS1, MISFA, MYO5B, PCSK4, RN7SKP29, ITGB3, RAG1, ZNF200, CSNK2A1, ARHGEF40, MIR191, XYLT2, JMJD8, TXNDC5, STX1A, ENSG00000225511, FANCA,
SIK2, ITGA7, ENSG00000235494, ENSG00000251535, DOC2B, RCHY1, GRAP2, COPS8-DT, DSTN, KDF1, HIBADH, LINC02901, INPP5K, RN7SL435P, GSTM3P1, RAB4A, ANTXRL, KMT5C, URB2, RGS6, ASCC1, UBA6, PES1, FKTN-AS1, LINC00229,
STK40, EXOC2, THBS1, PSMD8, CRKL, SNAI3-AS1, FMO5, STOML1, SEMA4A, MALAT1, CACNB2, TFIP11, MIR3663, STX5-DT, PORCN, ZNF292, DNAJB7, FCRLB, ENSG00000271526, CAPN12, DOK1, PCNX4-DT, IQGAP3, PEX13, ENSG00000222895,
TFIP11-DT, PRR14, MILIP, SHISA9, MIR3121, TNKS2, ENSG00000258677, RSRC2, BAZ1A, NANOS1, AGK, ZSCAN32, MTND5P19, SULT1C2, RANBP2, MAPKBP1, MAST3, ACTN2, AIRIM, AC079352.1, ZNF805, HEY1, ARMC12, CFAP418-AS1, ATF6-DT,
SEC22C, SFSWAP, ENSG00000224093, FXN, SBK1, TBC1D2B, LOC124901165, ENSG00000279613, RBFA, ZKSCAN7, PTGFRN, CRISP3, RAET1K, SMCHD1, SEC23A, MED25, AC123595.1, EOGT, PIH1D1, SLC24A3, EPCIP-AS1, THADA, PTPN23-DT, SRPK3, AL807752.3,
GCAT, AC144450.1, DMBX1, CCDC152, CLK1, MIRLET7F1, TSN, RHPN1-AS1, AC027307.1, ENSG00000255007, CEP89, TPD52L1
